GO term: lactone catabolic process
Species: Rattus norvegicus
Database: Gene Ontology annotations
Description: The chemical reactions and pathways resulting in the breakdown of lactone.
Identifier: GO:1901335
Synonyms: lactone breakdown; lactone catabolism; lactone degradation
Parent terms: is a catabolic process; is a lactone metabolic process
Aspect: biological process
Evidence codes: IBA biological aspect of ancestor; ISO sequence orthology

Genes annotated directly (3):
- Pon1 (paraoxonase 1): involved in, IBA; ISO
- Pon2 (paraoxonase 2): involved in, IBA; ISO
- Pon3 (paraoxonase 3): involved in, IBA; ISO
